Organism: Homo sapiens
Source: MSigDB 2026.2.Hs, GO molecular function

Members (10):
- KMT5A (lysine methyltransferase 5A)
- KMT5B (lysine methyltransferase 5B)
- KMT5C (lysine methyltransferase 5C)
- NSD1 (nuclear receptor binding SET domain protein 1)
- NSD2 (nuclear receptor binding SET domain protein 2)
- PRDM6 (PR/SET domain 6)
- PRDM9 (PR/SET domain 9)
- SETD4 (SET domain containing 4)
- SMYD5 (SMYD family member 5)
- TP53BP1 (tumor protein p53 binding protein 1)

Gene set: GOMF_HISTONE_H4K20_METHYLTRANSFERASE_ACTIVITY
histone H4K20 methyltransferase activity
Exact source: GO:0042799
